# Lercanidipine

Organism: Homo sapiens
Source: DSigDB
Evidence: text mining of abstracts

Genes named with it (1):
- ACE (angiotensin I converting enzyme): PMID 21279953, 20199181, 23548396, 24800484, 24069902, 21967031
